# TG(20:3n6/o-18:0/20:3n6)

Organism: Homo sapiens
Source: Harmonizome dataset HMDB Metabolites of Enzymes
Set type: metabolite
Association: protein-metabolite associations by manual literature curation
Measurement: association by literature curation

Genes (34):
PNLIPRP2, MOGAT2, CD36, CEL, CES1, MOGAT1, LIPA, MTTP, APOA4, PNPLA4, CPT1B, LPL, PLB1, MGLL, APOE, APOA5, DGAT2, LIPE, LIPC, APOC3, LIPF, DGAT1, APOA1, MOGAT3, LIPG,
P4HB, CPT2, CETP, PNLIPRP1, CPT1A, APOB, PNLIP, SLC27A1, PNPLA3

Link: http://www.hmdb.ca/metabolites/HMDB54001
